Therapeutic Target Database, successful target

Drugs by highest clinical status
Approved: Pegvisomant (antagonist); Somatropin recombinant (binder)
Phase 2: SKF-110679 (modulator); PH-794428 (modulator); IONIS-GHR-LRx
Phase 1: Syntropin (modulator); EP-51389 (agonist); EP-51216 (agonist)
Discontinued in Phase 2: AOD-9604 (agonist)
Preclinical: BVT-A (antagonist)
Investigative: NNC-26-0194 (modulator)

Function: On ligand binding, couples to the JAK2/STAT5 pathway. Receptor for pituitary gland growth hormone involved in regulating postnatal body growth.
Class: Cytokine receptor
Synonyms: Somatotropin receptor; Serum bindingprotein; GH receptor
Gene: GHR
Target: Growth hormone receptor (GHR)
